# tauopathy

Organism: Homo sapiens
Source: Rat Genome Database disease ontology annotations
Further genes annotated only to more specific terms: 483
Evidence codes: EXP inferred from experiment; IDA direct assay; IEP expression pattern; ISO sequence orthology

A neurodegenerative disease that has material basis in the pathological aggregation of tau protein in so-called neurofibrillary tangles (NFT) in the human brain.

Genes annotated directly (6):
- CDK5 (cyclin dependent kinase 5): EXP from CTD PMID:26945731
- GSK3B (glycogen synthase kinase 3 beta): EXP from CTD PMID:26945731
- HDAC1 (histone deacetylase 1): ISO PMID:22918830
- MAPT (microtubule associated protein tau): EXP from CTD PMID:10604746; IDA PMID:28721361 | treatment, IEP PMID:22874558; ISO PMID:27998769
- PECAM1 (platelet and endothelial cell adhesion molecule 1): ISO PMID:21839061
- PPP2R5D (protein phosphatase 2 regulatory subunit B'delta): ISO PMID:21482799

Identifier: DOID:680
Synonyms: tauopathies
Parent terms: is a neurodegenerative disease
Child terms with annotated genes: Alzheimer's disease (478); progressive supranuclear palsy (11)
